Organism: Candida parapsilosis CDC317
Source: Gene Ontology annotations
Aspect: biological process
Evidence codes: IEA electronic annotation

Genes annotated directly (3):
- CPAR2_404840 (peroxiredoxin): acts upstream of or within, IEA
- CPAR2_603150 (glutathione peroxidase): acts upstream of or within, IEA
- TRX1 (thioredoxin): acts upstream of or within, IEA

GO term: hydrogen peroxide catabolic process
The chemical reactions and pathways resulting in the breakdown of hydrogen peroxide (H2O2).
Identifier: GO:0042744
Synonyms: H2O2 catabolic process; hydrogen peroxide breakdown; hydrogen peroxide catabolism; hydrogen peroxide degradation
Parent terms: is a catabolic process; is a hydrogen peroxide metabolic process
